# ADP binding

Organism: Danio rerio
Source: Gene Ontology annotations
Aspect: molecular function
Evidence codes: IDA direct assay; IEA electronic annotation; ISS sequence or structural similarity

Binding to ADP, adenosine 5'-diphosphate.

Genes annotated directly (4):
- nme3 (NME/NM23 nucleoside diphosphate kinase 3): enables, ISS
- coq8aa (coenzyme Q8A, genome duplicate a): enables, ISS
- pomk (protein O-mannose kinase): enables, IDA PMID:27879205
- apaf1 (apoptotic peptidase activating factor 1): enables, IEA

Identifier: GO:0043531
Synonyms: adenosine 5'-diphosphate binding; adenosine diphosphate binding
Parent terms: is a adenyl ribonucleotide binding; is a anion binding
